Gene list: TG(22:4(7Z,10Z,13Z,16Z)/18:0/22:5(7Z,10Z,13Z,16Z,19Z))
Species: Homo sapiens
Database: Harmonizome dataset HMDB Metabolites of Enzymes
Link: http://www.hmdb.ca/metabolites/HMDB54673
Set type: metabolite
Association: protein-metabolite associations by manual literature curation
Measurement: association by literature curation

Genes (34):
APOA1, APOA4, APOA5, APOB, APOC3, APOE, CD36, CEL, CES1, CETP, CPT1A, CPT1B, CPT2, DGAT1, DGAT2, LIPA, LIPC, LIPE, LIPF, LIPG, LPL, MGLL, MOGAT1, MOGAT2, MOGAT3,
MTTP, P4HB, PLB1, PNLIP, PNLIPRP1, PNLIPRP2, PNPLA3, PNPLA4, SLC27A1
